# high-affinity zinc transmembrane transporter activity

Organism: Candidozyma auris
Source: Gene Ontology annotations
Aspect: molecular function
Evidence codes: IEA electronic annotation

Enables the transfer of zinc ions (Zn2+) from one side of a membrane to the other, probably powered by proton motive force. In high-affinity transport the transporter is able to bind the solute even if it is only present at very low concentrations.

Genes annotated directly (1):
- B9J08_003657: enables, IEA

Identifier: GO:0000006
Synonyms: high affinity zinc uptake transmembrane transporter activity
Parent terms: is a zinc ion transmembrane transporter activity
